Creutzfeldt-Jakob Syndrome
Homo sapiens, Harmonizome dataset HuGE Navigator Gene-Phenotype Associations

Set type: phenotype
Association: gene-phenotype associations by automated GWAS curation
Measurement: genetic association by text-mining

Genes (23):
CHN2, YWHAB, STMN2, YWHAH, CALHM3, RASA2, PRND, CALHM1, BACE1, NPAS2, MAPT, PRNP, MTMR7, PRNT, HECTD2, APOE, ADAM10, MEFV, SPRN, RARB, CALHM2, ZBTB38, CTSD
